NQ-ALE3 iModulon
Escherichia coli K-12 MG1655, iModulonDB, dataset precise815

Category: Energy Metabolism
Method: independent component analysis of an RNA expression compendium
Expression variance explained: 0.14%

Member genes:
- mog (b0009): molybdopterin adenylyltransferase [Nucleotide transport and metabolism]
- dnaK (b0014): chaperone protein DnaK [Post-translational modification, protein turnover,and chaperones]
- rpsT (b0023): 30S ribosomal subunit protein S20 [Translation, ribosomal structure and biogenesis]
- panB (b0134): 3-methyl-2-oxobutanoate hydroxymethyltransferase [Coenzyme transport and metabolism]
- map (b0168): methionine aminopeptidase [Amino acid transport and metabolism]
- yajQ (b0426): nucleotide binding protein [Function unknown]
- ppiB (b0525): peptidyl-prolyl cis-trans isomerase B [Post-translational modification, protein turnover,and chaperones]
- nfsB (b0578): NAD(P)H nitroreductase NfsB [Energy production and conversion]
- trxB (b0888): thioredoxin reductase [Post-translational modification, protein turnover,and chaperones]
- mgsA (b0963): methylglyoxal synthase [Carbohydrate transport and metabolism]
- yccA (b0970): modulator of FtsH protease [Function unknown]
- ribA (b1277): GTP cyclohydrolase 2 [Nucleotide transport and metabolism]
- osmB (b1283): osmotically-inducible lipoprotein OsmB [Cell wall/membrane/envelope biogenesis]
- ydcL (b1431): DUF3313 domain-containing lipoprotein YdcL [Cell wall/membrane/envelope biogenesis]
- ydfG (b1539): 3-hydroxy acid dehydrogenase [Function unknown]
- rem (b1561): Qin prophage; protein Rem
- manA (b1613): mannose-6-phosphate isomerase [Carbohydrate transport and metabolism]
- slyB (b1641): outer membrane lipoprotein SlyB [Cell wall/membrane/envelope biogenesis]
- gloA (b1651): glyoxalase I [Amino acid transport and metabolism]
- ribC (b1662): riboflavin synthase [Coenzyme transport and metabolism]
- gapA (b1779): glyceraldehyde-3-phosphate dehydrogenase A [Nucleotide transport and metabolism]
- yeeN (b1983): putative transcriptional regulator YeeN [Transcription]
- yeiP (b2171): elongation factor P family protein [Translation, ribosomal structure and biogenesis]
- rbn (b2268): ribonuclease BN [Function unknown]
- yfcZ (b2343): DUF406 domain-containing protein YfcZ [Function unknown]
- ptsP (b2829): phosphoenolpyruvate-protein phosphotransferase PtsP [Signal transduction mechanisms]
- rppH (b2830): RNA pyrophosphohydrolase [Replication, recombination and repair]
- rpsU (b3065): 30S ribosomal subunit protein S21 [Translation, ribosomal structure and biogenesis]
- rpmA (b3185): 50S ribosomal subunit protein L27 [Translation, ribosomal structure and biogenesis]
- rplU (b3186): 50S ribosomal subunit protein L21 [Translation, ribosomal structure and biogenesis]
- fkpA (b3347): peptidyl-prolyl cis-trans isomerase FkpA [Post-translational modification, protein turnover,and chaperones]
- nfuA (b3414): iron-sulfur cluster carrier protein NfuA [Post-translational modification, protein turnover,and chaperones]
- yibL (b3602): DUF2810 domain-containing protein YibL [Function unknown]
- gpmM (b3612): 2,3-bisphosphoglycerate-independent phosphoglycerate mutase [Nucleotide transport and metabolism]
- rfaD (b3619): ADP-L-glycero-D-mannoheptose 6-epimerase [Nucleotide transport and metabolism]
- yjaG (b3999): conserved protein YjaG [Function unknown]
- ubiC (b4039): chorismate lyase [Coenzyme transport and metabolism]
- efp (b4147): protein chain elongation factor EF-P [Translation, ribosomal structure and biogenesis]
- cysQ (b4214): 3'(2'),5'-bisphosphate nucleotidase [Inorganic ion transport and metabolism]
- ppa (b4226): inorganic pyrophosphatase [Energy production and conversion]
- prfC (b4375): peptide chain release factor RF3 [Translation, ribosomal structure and biogenesis]
